Organism: Drosophila melanogaster
Source: Alliance of Genome Resources disease annotations
Evidence codes: IEA electronic annotation

Associated genes (1):
- Prestin (prestin): implicated via orthology, IEA based on SLC26A2 (Hsa)

Further genes annotated to more specific terms (10):
- Cdk7 (Cyclin-dependent kinase 7)
- Chsy (Chondroitin sulfate synthase)
- dpp (decapentaplegic)
- HDAC6 (Histone deacetylase 6)
- hh (hedgehog)
- Ror (Ror)
- run (runt)
- RunxA (Runt related A)
- RunxB (Runt related B)
- tkv (thickveins)

Disease: brachydactyly
A dysostosis characterized by short fingers and toes.
Identifier: DOID:0050581
Synonyms: brachydactylia; brachydactylias; brachydactylism
Parent terms: is a dysostosis; is a Congenital Limb Deformities
Child terms with annotated genes: acrocapitofemoral dysplasia (1); temtamy preaxial brachydactyly syndrome (1); brachydactyly type A1 (2); brachydactyly type A2 (3); brachydactyly type B1 (1); metaphyseal dysplasia-maxillary hypoplasia-brachydactyly syndrome (3); chondrodysplasia with platyspondyly, distinctive brachydactyly, hydrocephaly, and microphthalmia (1)
